# IRF1 (interferon regulatory factor 1)

Organism: Homo sapiens
Source: ChEA3 tissue library, muscle
Content: genes co-expressed with the factor in samples of this tissue

Co-expressed genes (300):
DENND3, C5AR1, LRRTM2, AK3P5, MYO1F, SLC11A1, MYO1G, RP11-117N2.2, RFX2, PTPRC, DIP2C-AS1, MAP3K8, CSF3R, LPP, NR4A2, ITGAX, NPIPB4, BEST1, ZFP36, SORL1, ALOX5, SOCS3, GPR132, CYP4F3, CYTIP,
RPS20P22, FCAR, NCF2, PTPRE, CLEC7A, MCL1, RAD17P2, DOCK8, LCP2, SELE, SMG1P1, FOSL2, CR1, TNFRSF1B, OSM, RP11-631M6.3, CD300E, ADAMTS4, APOBEC3A, RP1-168P16.3, MIDEAS, RNF149, MXD1, HSH2D, MARK2P8,
SLA, PRKCB, SMG1P3, PIK3R5, ANKRD44, TRAF3IP3, NLRP3, SIRPB2, LILRB3, TLR1, HCLS1, VAV1, SMG1, AC079753.4, CYTH4, LRG1, C11orf96, JAML, RPS16P5, NAIP, PLEKHM1P1, NCKAP1L, CFLAR, DUSP1, HCK,
PLSCR2, ADGRE2, AC008984.7, TBXAS1, DOCK2, SAMSN1, NOD2, NPIPB5, ISG20, CD53, RUBCNL, AMZ2P2, LHFPL5, LETM2, ADAM8, TNS4, CARINH, TLR2, RP1-261D10.1, MTND5P24, TCF7, REL, NLRC5, TNS1, RP11-354B3.1,
FGR, IL18RAP, SLED1, MEFV, HAL, ADGB, CRISPLD2, RP11-182I10.2, NCF1, MTND4P22, MUC21, EIF4EP1, NAMPT, RP11-848G14.5, LIPN, TATDN1P1, BIN2, KLF6, PIK3AP1, LYST, NFKB1, IFNK, SLC25A37, MGAM, APOBR,
TPRKBP2, MPIG6B, ADGRG3, AC016549.1, ZNF442, CLEC4D, RP11-274J7.3, RP11-114M5.1, PLEK, ABC7-481722F1.1, ARHGAP26, TREM1, LILRB2, ENTPD1, CHD1, GPR141, IKZF1, MTCO3P5, ZNF354B, RBMS1P1, TLR8, IL1R2, GPR83, FOSB, MTND4LP12,
IGSF6, RP1-229K20.8, TRAF3IP2, FYB1, RP1-229K20.9, APOL6, TNFSF14, AKNA, DENND4A, CD55, FPR1, GK5, PEBP1P3, MCTP2, APOLD1, RP11-420A21.1, GLULP5, LAT2, SMCHD1, NABP1, SHOC1, VNN3P, MPV17L, MLKL, VMP1,
CXCR1, WDFY4, RP1-229K20.5, MTCYBP11, VPS13B, RP1-179N16.3, FPR2, CEACAM3, IRAK3, NFAM1, AOAH, CLEC4E, CXCR2, HK3, SPATA20P1, MMP19, AC092881.1, CD180, INTS6, FGD3, RPS20P15, ARID5A, ITGAM, SPATA13, ZBP1,
RP11-792A8.3, RP11-470B22.1, RPS20P31, MTND6P11, RP11-120K18.3, SELL, RFFL, CLEC5A, CNKSR3, AC010886.2, CTSS, TREML5P, MTCO2P5, BIRC3, GCNT7, SIRPB1, CHD2, ATXN7, FCN1, LRRK2, UGT1A7, TNFSF8, CCNG1P1, TREML4, RP11-225N10.3,
SYNE1, RP11-391L3.5, GBP5, CCDC88B, KRT26, SUMO2P8, MTND3P9, SPMIP2, ALPK1, LILRA6, AL136097.1, ZNF331, NFATC2, C5orf58, VNN2, C3orf70, EREG, S1PR3, RP11-157L3.11, RP11-437B10.1, EVI2B, NFKBIA, JAK3, KIAA0825, PLEKHH2,
PIK3CG, AGO3, LILRA5, SLFNL1, TRIM4, RASGRP4, STARD9, PI15, EVA1C, DNM1P51, IL10RA, HAVCR2, RP11-486B10.4, GRIK3, IL33R, RP11-629O1.3, AL596220.1, TAC4, RP11-668G10.2, FCF1P5, NFAT5, PSD4, CEACAM4, RPL35AP32, VNN1,
PADI4, PTPN7, LAPTM5, RP11-351O1.4, NR4A1, CCNJP2, RP1-21O18.3, RP11-462B18.1, PCNX1, EXOSC6, RP11-484L7.2, AC005477.1, RP11-157K17.5, NPL, SNX29P2, AP3B2, RBM47, TACC1, GPRC5A, PCSK7, ANKLE2, FOXP2, KLF4, FOXP1, FCGR2B
